Organism: Homo sapiens
Source: Gene Ontology annotations
Aspect: molecular function
Evidence codes: IBA biological aspect of ancestor; IDA direct assay; IEA electronic annotation; IPI physical interaction; ISS sequence or structural similarity; TAS traceable author statement

Genes annotated directly (10):
- AMH (anti-Mullerian hormone): enables, IBA; IEA
- FKBP1A (FKBP prolyl isomerase 1A): enables, TAS PMID:11322937; ISS PMID:7518616
- INHBC (inhibin subunit beta C): enables, TAS PMID:7826378
- SMAD2 (SMAD family member 2): enables, IPI with TGFBR1 PMID:9311995
- SMAD3 (SMAD family member 3): enables, IPI with TGFBR1 PMID:9311995
- SMURF1 (SMAD specific E3 ubiquitin protein ligase 1): enables, IPI with TGFBR1 PMID:12151385
- TGFB2: enables, IDA PMID:10092230; IDA PMID:16227582; IEA
- TGFBR3: enables, IEA; ISS PMID:1333192
- TGFBRAP1: enables, IDA PMID:11278302
- USP15 (ubiquitin specific peptidase 15): enables, IPI with TGFBR1 PMID:22344298

Genes annotated directly: enables, IEA (6):
LEFTY1, LEFTY2, LRG1, RASL11B, TGFB1, TGFB3

Complexes and other annotated entities (3):
- TGF-beta-1 complex: enables, IPI PMID:20207738
- TGF-beta-2 complex: enables, IPI PMID:20207738
- TGF-beta-3 complex: enables, IPI PMID:18243111

Further genes annotated to more specific terms (10):
- BAMBI (BMP and activin membrane bound inhibitor)
- ENG (endoglin)
- FERMT2 (FERM domain containing kindlin 2)
- MAP3K7 (mitogen-activated protein kinase kinase kinase 7)
- SMAD6 (SMAD family member 6)
- SMAD7 (SMAD family member 7)
- SNX6 (sorting nexin 6)
- TGFBR1
- TGFBR2
- TGFBR3L

GO term: transforming growth factor beta receptor binding
Binding to a transforming growth factor beta receptor.
Identifier: GO:0005160
Synonyms: TGF-beta receptor binding; TGFbeta receptor binding
Parent terms: is a cytokine receptor binding
Child terms with annotated genes: type II transforming growth factor beta receptor binding (11); type I transforming growth factor beta receptor binding (11); type III transforming growth factor beta receptor binding (4)
